Organism: Homo sapiens
Source: Probes & Drugs

Targets (17):
- GABRB2 (gamma-aminobutyric acid type A receptor subunit beta2): positive allosteric modulator
- GABRB1 (gamma-aminobutyric acid type A receptor subunit beta1): positive allosteric modulator
- GABRE (gamma-aminobutyric acid type A receptor subunit epsilon): positive allosteric modulator
- GABRG3 (gamma-aminobutyric acid type A receptor subunit gamma3): positive allosteric modulator
- GABRQ (gamma-aminobutyric acid type A receptor subunit theta): positive allosteric modulator
- GABRA2 (gamma-aminobutyric acid type A receptor subunit alpha2): positive allosteric modulator
- GABRG1 (gamma-aminobutyric acid type A receptor subunit gamma1): positive allosteric modulator
- GABRA3 (gamma-aminobutyric acid type A receptor subunit alpha3): positive allosteric modulator
- GABRD (gamma-aminobutyric acid type A receptor subunit delta): positive allosteric modulator
- GABRG2 (gamma-aminobutyric acid type A receptor subunit gamma2): positive allosteric modulator
- GABRA1 (gamma-aminobutyric acid type A receptor subunit alpha1): positive allosteric modulator
- GABRP (gamma-aminobutyric acid type A receptor subunit pi): positive allosteric modulator
- GABRB3 (gamma-aminobutyric acid type A receptor subunit beta3): positive allosteric modulator
- TSPO (translocator protein): modulator
- GABRA5 (gamma-aminobutyric acid type A receptor subunit alpha5): positive allosteric modulator
- GABRA6 (gamma-aminobutyric acid type A receptor subunit alpha6): positive allosteric modulator
- GABRA4 (gamma-aminobutyric acid type A receptor subunit alpha4): positive allosteric modulator

Compound: CLORAZEPIC ACID
